Gene list: ventx
Species: Homo sapiens
Database: Harmonizome dataset GeneRIF Biological Term Annotations
Description: VENT homeobox. This gene encodes a member of the Vent family of homeodomain proteins. The encoded protein may function as a transcriptional repressor and be involved in mesodermal patterning and hemopoietic stem cell maintenance. Multiple pseudogenes exist for this gene. A transcribed pseudogene located on chromosome X may lead to antigen production in certain melanomas. [provided by RefSeq, Jul 2008] (NCBI Entrez Gene Database, 27287)
Set type: biological term
Association: gene-biological term associations from literature-supported statements describing functions of genes
Measurement: association by literature curation

Genes (4):
CDKN1A CDKN2A TP53 VENTX
